Organism: Danio rerio
Source: Gene Ontology annotations
Aspect: biological process
Evidence codes: IMP mutant phenotype

Genes annotated directly (2):
- kcnj13 (potassium inwardly rectifying channel subfamily J member 13): acts upstream of or within, IMP PMID:17121467
- mlpha (melanophilin a): acts upstream of or within, IMP PMID:17919909

GO term: pigment granule dispersal
The directed movement of pigment granules within a cell towards the cell periphery.
Identifier: GO:0051876
Parent terms: is a establishment of pigment granule localization
